Organism: Homo sapiens
Source: Enrichr library Cancer Cell Line Encyclopedia
Set type: genes highly expressed in a cancer cell line relative to other lines
Resource: https://portals.broadinstitute.org/ccle/home

Genes (157):
ANO3, SHKBP1, ATP2C2, LOC692247, ALKBH6, SAXO4, FBXL14, DHRS9, KLHL34, GRM5, PAK4, LOC100129550, SLCO1B1, CACNA2D4, PLEKHG2, MUC15, ALPK1, LOC100289187, CFB, LAIR2, TFF2, PCSK6, ZG16B, MMEL1, LY6S-AS1,
IFNL2, LOC100506272, LTBP4, RNASE1, KRT81, KIRREL2, SLC44A4, NTNG1, LOC100131096, CLIC6, KRTAP4-1, COQ8B, LITATS1, CNTN3, PRSS33, TMC5, VNN1, NUMBL, AFDN-DT, MED29, KLRF1, ALDH1L1, CCDC146, ADCY4, SUN3,
MST1L, TMEM51-AS1, LOC100507557, MUC4, MUC5AC, HSPA6, PAF1, SLC15A1, LEMD1, TLCD2, CXCL6, LINC00460, GUCA1B, HOXB3, NFKBIB, LOC100505639, LOC643529, C9orf57, AADAC, ATP6V0D2, SLC5A1, VNN3P, SAMD4B, PRSS22, ZNF546,
GLB1L3, FUT6, IAPP, SIRT2, TSPAN18, AKT2, LOC100289019, ADHFE1, UBQLNL, PRSS3P2, ZC3H12A, SSPN, FCGBP, SUPT5H, SELP, LOC100505989, CLDN10, TNFSF11, LOC100507311, ZNF117, ACOXL, IDO1, LINC01512, EZHIP, CXCL5,
FGF19, ZNF473, RPS6KA2, SNHG28, RHBDL1, HCG26, PRR18, TM6SF1, PADI1, SERTAD1, IDUA, LOC100506497, LOC100505875, DLGAP1-AS2, FAM124B, ALOX5AP, GTPBP2, HLA-G, MYH14, OSBPL2, B3GALT5-AS1, LAMP3, ABCA12, RBCK1, FLJ23867,
LOC284561, NRG3, OLFM4, SLC13A3, LOC641364, CUL7, IL1A, PCDH20, CAPN12, PSMC4, CYP3A5, IRAK3, LOC100506373, DNAH5, GASK1A, GFPT1, FLRT1, TCN1, LOC339874, PRSS1, CHST6, ADAM8, EGF, NCCRP1, SPRR2A,
ACTMAP, RSPH3, PTPRH, ALOX12B, ASB1, PATL2, ITPKC

Gene set: SU8686 PANCREAS
